microRNA set: positive regulation of t-SNARE clustering (GO:1904034)
Species: Mus musculus
Database: miEAA, GO Annotations indirect mature

microRNAs (4):
mmu-miR-495-3p, mmu-miR-324-3p, mmu-miR-1192, mmu-miR-7b-5p
